# vulC

Organism: Pristionchus pacificus
Source: WormBase anatomy annotations

adult vulval toroid cell, C, formed by fusion of precursors of lineage names P5.ppal, P5.ppar, P7.papl and P7.papr.

Genes expressed here (1):
- Ppa-obi-1: WBPaper00045871

Identifier: WBbt:0006765
Parent terms: is a vulval cell; is a syncytium
